ZNF770 (zinc finger protein 770)
Homo sapiens, ChEA3 tissue library, brain

Content: genes co-expressed with the factor in samples of this tissue

Co-expressed genes (300):
RP11-1180F24.1, MTND5P24, NPEPPS, RP11-492C2.1, OR7E1P, RP11-578F21.9, CAPZA3, PRPS1L1, RPS3AP24, ERCC8, SPAM1, RP1-62D2.4, ASNSP6, RP4-635A23.4, RP11-423E7.1, RP11-430G17.1, MEP1A, AF038458.4, AMTN, OR51A4, NPC1L1, SLC30A4, NT5DC3, MTCYBP3, KRT6B,
SFMBT2, SHLD2, DCP1A, APOOP5, RP11-529A4.4, UBTFL1, RNASEL, RP11-63A23.2, NPM1P10, ATP5MGP4, TIA1, MTNR1A, AEBP2, RP11-250H24.2, RBMXL1, CH17-260O16.1, RP11-831F12.4, RP11-164H5.1, RP11-728K20.1, MCC, GOLGA2P8, AC005019.2, SAR1AP3, DCTN4, SAXO2,
RP11-343C2.10, RIBC2, CALM2, FRG1DP, AC009237.17, AC009238.7, SENP1, RP11-748L13.7, UHMK1, UBR5, PRSS27, NF2, HFM1, RP11-453E17.4, PPP1R12A, AL592183.1, CXXC4, CCSER2, N4BP2L2, SMARCAD1, FBXO3, IFT81, SLC30A7, ADGRE3, POLR1G,
HDGFP1, CCDC68, PNLIPP1, RP5-878I13.1, PSMD10P1, AC008565.1, KCNA5, VCPIP1, MPZL3, IFT43, ARHGAP5, ULK4P2, PRDM9, RP1-39G22.4, MORF4L1, AF196972.3, DYNLT1, CCT8P1, RP11-452K12.6, OSBPL8, ZNF644, PGM3, HLTF, PHC3, ZNF697,
MTND6P18, STARD4, XYLT1, METTL14, EEF1A1P20, APPL1, TASOR, RP4-800G7.1, CAPZA1, RP11-96A1.4, RP11-67H24.1, BZW1, MAP1B, SHPRH, DCUN1D1, TRBV5-4, SLC10A7, TMEM33, HAPSTR1, RP11-157K17.5, EID2B, SACS, UGT1A10, TRMT1L, NHSL1,
SLC39A9, RND3, LRBA, ZNF669, ZDBF2, ETV4, CHD9, RLIM, RP13-52K8.1, CLK1, NPM1P12, DNAJB14, CSRNP3, HAUS6, SLC16A4, TNNC1, MARCKS, SLC9A7P1, IBTK, RP11-124L9.1, DYNC2H1, NFYB, CSNK1A1, PCM1, ETNK1,
VPS13A, RP11-461G12.2, ZNF485, HTN3, RP11-575G13.2, P2RY14, TMEM263, ORC4, TRPM8, EXOC1, OPHN1, ZFC3H1, LRRTM4, ZBTB8OSP1, PRKAA2, KLHL24, USPL1, RP11-635N19.2, NUP155, FRMD5, SLC8A1, PRSS48, WTAP, AC005077.8, TMEFF2,
RP11-1060J15.5, RUFY3, JADE1, RNF217, RP11-231P20.5, RP11-46D6.5, RNF14, THEM4, GPATCH11, YME1L1, STMN1, KIF5B, PTEN, MIER1, ZCCHC7, RFX7, RP11-25I15.1, EFCAB7, SOS2, FZD3, TAOK1, RP11-681L4.2, ETV6, ADGRL2, UBLCP1,
LEP, TMTC3, ATOSA, SDAD1, ESCO1, AC074019.2, PAPOLA, SIKE1, NXPE2P1, HNRNPA1P38, PCMTD2, SLC25A40, U2SURP, ZNF678, MYSM1, SUCO, RP11-453N18.1, HECTD1, BIRC6, USP47, CTB-179I1.2, VPS35, ORC3, RP11-136C24.3, INO80D,
PPIP5K2, AQR, CALM2P1, RIMOC1, RP11-678D18.1, GUCY1A2, FAT3, CCNG1, XX-CR54.1, RESF1, NAPG, DBT, BLZF2P, MACF1, FAM171B, NUCB2, TEX26, SUGT1, TSPY2, HIPK3, RP11-554D14.3, FASLG, DUSP6, NECTIN3, FGD4,
CAPZA2, RP11-255H23.2, BAZ2B, GNAQ, PURA, BNIP2, WDR36, TAS2R8, AKAP11, RAB28P3, SYT14, HADHAP1, TEAD1, FAM169A, RP11-777B9.4, RANBP2, NEK1, EML4, CRH, ZNF813, HSPA4L, CTA-298G8.2, MAP2, BCLAF1, TOP3A,
CYP2W1, AC012501.3, MRPL42, RAB3B, MREG, IPO7, ARF6, ZBTB41, COMMD3-BMI1, KIF27, RP11-295P22.4, MYCBP2, RP1-20I3.3, MTERF1, LARP4, DDAH1, CTD-2542C24.9, MROH9, APC, LIN7C, RB1CC1, SRPRB, AC096553.5, MUCL1, PPP2R3A
